Transcription factor: HOXA3 (homeobox A3)
Species: Homo sapiens
Database: ChEA3 tissue library, liver
Content: genes co-expressed with the factor in samples of this tissue

Co-expressed genes (300):
HOXA4, CCDC86, ZNF629, ZBTB12, CTDNEP1, FBXL19, SP5, RASGRF2, ATP2A1, HOXA7, MAP4K4, NOB1, LGR5, FBXW8, STX6, FOXK2, DCTN1, VAX2, LA16C-60H5.7, RPL13, CEP131, SH3BP1, RPS10, DISC1, SMARCAL1,
KDM4D, CTC-281F24.5, LZTS2, TMEM44, GOLGA2P10, KIZ, ZNF286B, ETV4, PRRT3, DHX57, RP11-174O3.3, ALX3, BRD3OS, RPS7, RPTOR, LIMK1, MYADML2, STXBP4, SRGAP2, RP11-551L14.8, NT5DC2, ASPSCR1, HOXA6, NLE1, MYL6B,
ZNF174, TCTN2, SOX12, FAM216A, KIAA1614, EHMT2, ZNF205, RAB40A, NAT14, KLC2, PYCR1, QARS, PCBP1, BEST4, NSFL1C, UNC119B, CTB-50L17.10, IFT38, RANBP3, MANEAL, ZNF503, MYLK4, AC093724.2, GNA12, RP11-496H1.1,
GLIS2, PABPC4, P3H3, SNX18P26, CCDC180, LMNB2, AC068134.10, MRGBP, DLG3, SMPD4, ZNF512, KCNJ10, RCOR2, PLCG1, AMPD2, TEKT2, ARHGEF25, DUXAP9, RBM19, HOXA1, MTHFD1L, HMGA2, TMEM231, ADO, ZSWIM5,
ZNF883, ISL2, HOMER3, TSGA10IP, RPL23AP32, ODF2, PCDHGA1, CSNK2A1, LINC03124, ERLEC1P1, RPL23, HMGN2P15, EEF1D, MBLAC1, MED27, PALB2, PVALEF, SELENON, TEAD4, MAZ, ZNF71, DCTN5, BEND3, GPN1, FERMT1,
TAF6, BEND3P1, DUXAP8, MICB, NOMO2, CKS1BP3, DRAM1, OTX1, AGAP1, RCC1, PRAG1, SAP130, TOMM40, BDNF, PRDM4, AC007875.2, MEAK7, SAPCD2, RALY, ANKRD18CP, SLC12A5, MYOM3, FBXL13, AC005154.7, TTYH3,
DNAAF5, BMS1, SMARCA4, RNF26, AC098826.5, FBXW10B, TRIOBP, CSPG4P10, ZNF232, NPM3, TMEM201, GAPDHS, FSTL5, IQCC, BTN2A3P, FOXC1, PELP1, NME2, RAET1G, FMNL2, IFT70B, CSNK1G2, ZKSCAN2, LINC00431, RAB3A,
SH3GL1, RP11-392E22.5, FANCG, C14orf93, CCDC192, PPP1R9B, DTD1, RP11-496I2.5, SPINDOC, IPO4, MYG1, ZFP90, RPL27A, NPIPP1, NEURL4, KATNIP, DNAH17, CTC-250P20.2, BMS1P22, HNRNPUL1, NOTUM, NAF1, EXO5, DDN, AC018804.6,
ZBTB45P2, ZSWIM9, C20orf204, HOXA5, DKK1, CYP27B1, GTF3C2, TEDC2, PDPR, EDC4, AC007969.5, SPDYE15, ATG101, PTPN14, PRPF31, SAPCD1, ZBTB45P1, FBL, DTNB, ZNRF2P2, RECQL4, SRGAP2D, RP13-685P2.7, ERVMER34-1, OR7E126P,
PRIM2, CCNQ, PDPK2P, KTI12, SPHK1, JRK, RP11-344E13.1, FAM86B3P, SLC4A2, CENPN, RAP1GAP2, SLC25A1P5, MEX3A, AGAP10P, ZBTB45, NOMO1, ABL2, AC009120.3, IQCH, SSC4D, SKOR1, RPL37A, HMGA1, DLX2, NKD1,
GTF2F1, SNX18P3, GPATCH3, CHRNB2, FAM86EP, SNRPB, RAB28P5, BEND3P3, STRIP1, SEPTIN9, MNT, NKX2-5, FADD, RP11-1166P10.1, MSH5-SAPCD1, CTTNBP2NL, NOS2, MKRN3, RIOX1, PLSCR5, NOL10, CLSTN1, ZNF668, TSPEAR, SHC3,
CENPBD1P, TPD52L2, SLC30A3, PLCB3, EIF2B4, ADAM11, FER1L5, RPL23AP34, C1QTNF9B, RP11-274B21.12, RP4-733B9.1, BCR, RP11-55J15.2, CD101, RP11-274B21.13, YAP1, EPOP, HOXD3, NANOS1, ADAM21, BCL7C, FAM90A1, ANKRD65, ABC14-864958H18.2, ALYREF
